maturity-onset diabetes of the young type 11
Rattus norvegicus, Rat Genome Database disease ontology annotations

A maturity-onset diabetes of the young that has material basis in heterozygous mutation in the BLK gene on chromosome 8p23-p22.

Identifier: DOID:0111109
Synonyms: BLK-related condition; MODY11
Parent terms: is a maturity-onset diabetes of the young
Evidence codes: ISO sequence orthology

Genes annotated directly (1):
- Blk (BLK proto-oncogene, Src family tyrosine kinase): ISO from OMIM; ISO from ClinVar PMID:18204098
